Pathway: oxymorphone pharmacodynamics pathway
Species: Rattus norvegicus
Database: Rat Genome Database Pathway Ontology annotations
Description: The pathway of oxymorphone-target interaction and of the biochemical or physiological responses to drug. It acts on the mu-opioid receptor and to a lesser extent, the delta receptor. Genetic variations can cause differences in the response of the organism to the drug.
Identifier: PW:0002455
Parent terms: is a oxymorphone drug pathway
Evidence codes: ISO sequence orthology

Genes annotated directly: ISO from SMPDB (30):
- Adra1a (adrenoceptor alpha 1A)
- Atp1a1 (ATPase Na+/K+ transporting subunit alpha 1)
- Atp1a2 (ATPase Na+/K+ transporting subunit alpha 2)
- Atp1a3 (ATPase Na+/K+ transporting subunit alpha 3)
- Atp1a4 (ATPase Na+/K+ transporting subunit alpha 4)
- Atp1b1 (ATPase Na+/K+ transporting subunit beta 1)
- Atp1b2 (ATPase Na+/K+ transporting subunit beta 2)
- Atp1b3 (ATPase Na+/K+ transporting subunit beta 3)
- Atp1b4 (ATPase Na+/K+ transporting family member beta 4)
- Cacna1a (calcium voltage-gated channel subunit alpha1 A)
- Cacna2d2 (calcium voltage-gated channel auxiliary subunit alpha2delta 2)
- Cacnb1 (calcium voltage-gated channel auxiliary subunit beta 1)
- Chrna4 (cholinergic receptor nicotinic alpha 4 subunit)
- Chrnb2 (cholinergic receptor nicotinic beta 2 subunit)
- Drd1 (dopamine receptor D1)
- Fxyd2 (FXYD domain-containing ion transport regulator 2)
- Grin1 (glutamate ionotropic receptor NMDA type subunit 1)
- Grin2a (glutamate ionotropic receptor NMDA type subunit 2A)
- Grin3a (glutamate ionotropic receptor NMDA type subunit 3A)
- Htr1a (5-hydroxytryptamine receptor 1A)
- Kcnd2 (potassium voltage-gated channel subfamily D member 2)
- Kcnip2 (potassium voltage-gated channel interacting protein 2)
- Oprm1 (opioid receptor, mu 1)
- Pcsk2 (proprotein convertase subtilisin/kexin type 2)
- Pomc (proopiomelanocortin)
- Scn10a (sodium voltage-gated channel alpha subunit 10)
- Scn1b (sodium voltage-gated channel beta subunit 1)
- Slc6a2 (solute carrier family 6 member 2)
- Slc6a3 (solute carrier family 6 member 3)
- Slc6a4 (solute carrier family 6 member 4)
